# snRNA processing

Organism: Danio rerio
Source: Gene Ontology annotations
Aspect: biological process
Evidence codes: IBA biological aspect of ancestor; IEA electronic annotation; ISS sequence or structural similarity

Any process involved in the conversion of a primary small nuclear RNA (snRNA) transcript into a mature snRNA molecule. The primary function of snRNAs is processing pre-messenger RNA in the nucleus. They have also been shown to aid in the regulation of transcription factors (7SK RNA) or RNA polymerase II (B2 RNA), and maintaining the telomeres.

Genes annotated directly (6):
- ints10 (integrator complex subunit 10): involved in, IEA; IBA
- ints11 (integrator complex subunit 11): involved in, IBA
- tut1 (terminal uridylyl transferase 1, U6 snRNA-specific): involved in, ISS
- ints2 (integrator complex subunit 2): involved in, IEA
- ints12 (integrator complex subunit 12): involved in, IEA
- ints7 (integrator complex subunit 7): involved in, IEA

Further genes annotated to more specific terms (18):
ints5, mettl16, dkc1, toe1, exosc2, usb1, mepcea, ints4, ints1, ints14, larp7, ints6l, exosc9, ints8, exosc6, nop10, nhp2, exosc5

Identifier: GO:0016180
Synonyms: snRNA maturation; snRNA production
Parent terms: is a RNA processing; is a snRNA metabolic process
Child terms with annotated genes: snRNA 3'-end processing (16); snRNA modification (6)
